Kinase: ZAP70 (zeta chain of T cell receptor associated protein kinase 70)
Species: Homo sapiens
Database: KEA3, Cheng.PPI library
Content: binding partners compiled by Cheng and colleagues

Interacting proteins (63):
- TUBA4A (tubulin alpha 4a)
- TUBB (tubulin beta class I)
- CBL (Cbl proto-oncogene)
- LAX1 (lymphocyte transmembrane adaptor 1)
- MUC1 (mucin 1, cell surface associated)
- WIPF1 (WAS/WASL interacting protein family member 1)
- GAB2 (GRB2 associated binding protein 2)
- FYN (FYN proto-oncogene, Src family tyrosine kinase)
- DEF6 (DEF6 guanine nucleotide exchange factor)
- PRLR (prolactin receptor)
- CARD11 (caspase recruitment domain family member 11)
- ERBB3 (erb-b2 receptor tyrosine kinase 3)
- EGFR (epidermal growth factor receptor)
- SH2B3 (SH2B adaptor protein 3)
- JAG1 (jagged canonical Notch ligand 1)
- HSPA4 (heat shock protein family A (Hsp70) member 4)
- PTPN6 (protein tyrosine phosphatase non-receptor type 6)
- TUBA1B (tubulin alpha 1b)
- PTPRC (protein tyrosine phosphatase receptor type C)
- SOS1 (SOS Ras/Rac guanine nucleotide exchange factor 1)
- DBNL (drebrin like)
- CRK (CRK proto-oncogene, adaptor protein)
- SLAMF6 (SLAM family member 6)
- ACP1 (acid phosphatase 1)
- DUSP3 (dual specificity phosphatase 3)
- LCP2 (lymphocyte cytosolic protein 2)
- CBLC (Cbl proto-oncogene C)
- ANAPC11 (anaphase promoting complex subunit 11)
- PTK2B (protein tyrosine kinase 2 beta)
- ABL1 (ABL proto-oncogene 1, non-receptor tyrosine kinase)
- CD4 (CD4 molecule)
- SHB (SH2 domain containing adaptor protein B)
- VAV1 (vav guanine nucleotide exchange factor 1)
- TUBA1A (tubulin alpha 1a)
- CD38 (CD38 molecule)
- PAG1 (phosphoprotein membrane anchor with glycosphingolipid microdomains 1)
- TYROBP (transmembrane immune signaling adaptor TYROBP)
- SIT1 (signaling threshold regulating transmembrane adaptor 1)
- CD5 (CD5 molecule)
- ASB3 (ankyrin repeat and SOCS box containing 3)
- PTPN3 (protein tyrosine phosphatase non-receptor type 3)
- KRT14 (keratin 14)
- RASA1 (RAS p21 protein activator 1)
- GRB2 (growth factor receptor bound protein 2)
- NR0B2 (nuclear receptor subfamily 0 group B member 2)
- LAT (linker for activation of T cells)
- SLA (Src like adaptor)
- CBLB (Cbl proto-oncogene B)
- GCDH (glutaryl-CoA dehydrogenase)
- CD79B (CD79b molecule)
- HSP90AA1 (heat shock protein 90 alpha family class A member 1)
- PTPN22 (protein tyrosine phosphatase non-receptor type 22)
- SH3BP2 (SH3 domain binding protein 2)
- CD247 (CD247 molecule)
- NDUFB8 (NADH:ubiquinone oxidoreductase subunit B8)
- CD3E (CD3 epsilon subunit of T-cell receptor complex)
- SHC1 (SHC adaptor protein 1)
- NFAM1 (NFAT activating protein with ITAM motif 1)
- IFNAR1 (interferon alpha and beta receptor subunit 1)
- SLA2 (Src like adaptor 2)
- PIK3R1 (phosphoinositide-3-kinase regulatory subunit 1)
- LCK (LCK proto-oncogene, Src family tyrosine kinase)
- FCRL3 (Fc receptor like 3)
